Organism: Danio rerio
Source: Gene Ontology annotations
Aspect: biological process
Evidence codes: IBA biological aspect of ancestor; IEA electronic annotation; IMP mutant phenotype; ISS sequence or structural similarity

Genes annotated directly (6):
- aup1: involved in, ISS
- fitm1 (fat storage inducing transmembrane protein 1): involved in, IEA
- fitm1l (fat storage inducing transmembrane protein 1, like): involved in, IEA
- fitm2 (fat storage inducing transmembrane protein 2): involved in, IEA
- rab18b (RAB18B, member RAS oncogene family): involved in, IBA
- spast (spastin): acts upstream of or within, IMP PMID:32315314

Further genes annotated to more specific terms (7):
bscl2 bscl2l cds1 cideb rnf213a si:ch211-11n16.2 zfyve1

GO term: lipid droplet organization
A process that is carried out at the cellular level which results in the assembly, arrangement of constituent parts, or disassembly of a lipid particle.
Identifier: GO:0034389
Synonyms: adiposome organization; lipid body organization; lipid particle organisation; lipid particle organization
Parent terms: is a organelle organization
Child terms with annotated genes: lipid droplet formation (10); lipid droplet fusion (1)
